# increased level of ubiquitinated protein in cell during cellular response to methyl methanesulfonate

Organism: Schizosaccharomyces pombe
Source: PomBase single-locus phenotype annotations

A cell phenotype observed in the vegetative growth phase of the life cycle in which the amount of ubiquitinated protein measured the cell is higher than normal during a cellular response to methyl methanesulfonate. Total protein or a specific protein may be affected.

Genes whose perturbation gives this phenotype (4):
- ubp12 (CSN-associated deubiquitinating enzyme Ubp12): ubp12-NES (fusion_or_chimera, Not assayed or wild type, Western blot assay) PMID:27151298
- ubp15 (ubiquitin hydrolase Ubp15): ubp15-NES (fusion_or_chimera, Not assayed or wild type, Western blot assay) PMID:27151298
- ubp16 (ubiquitin hydrolase Ubp16): ubp16delta (deletion, Western blot assay) PMID:27151298
- ubp2 (ubiquitin hydrolase Ubp2): ubp2delta (deletion, Western blot assay) PMID:27151298

Identifier: FYPO:0005674
Synonyms: increased level of ubiquitinated protein in cell during cellular response to methyl methanesulfonate during vegetative growth; increased level of ubiquitinated protein in cell during cellular response to MMS; increased level of ubiquitylated protein in cell during cellular response to methyl methanesulfonate; increased ubiquitinated protein level during cellular response to methyl methanesulfonate during vegetative growth
Parent terms: is a increased level of ubiquitinated protein in cell during vegetative growth; is a increased protein level during cellular response to methyl methanesulfonate
